microRNA: mmu-miR-7241-3p
Species: Mus musculus
Database: DIANA-TarBase v9

Targets supported by HITS-CLIP (51):
Senp5, Crk, Bcl11b, Nfkbid, Arid4a, Ilkap, Srek1, Slc30a5, Ubr4, Mbnl3, Dnajc3, Il2ra, Grsf1, Slc6a8, Ywhag, Prmt2ip, Gata3, Cops3, Atxn1l, Nr3c1, Ep300, Tbc1d17, Bicd2, Gm20716, Eif3a,
Marcks, Itga3, Oga, Kbtbd2, Mfsd2a, Adnp, Lamc1, Rreb1, Osm, Aifm1, Sema4d, Klf6, Pcyox1, Tmem245, Hnrnpul2, Zfp280b, Mki67, Atl2, Cmas, Cfl2, Hectd1, Camta2, Pip4p2, Macf1, Ufl1,
Sh3pxd2a
